Organism: Homo sapiens
Source: Probes & Drugs

Targets (4):
- DPP4 (dipeptidyl peptidase 4): biochemical pActivity 4.48
- RELA (RELA proto-oncogene, NF-kB subunit): cellular pActivity 5.1
- NFKB1 (nuclear factor kappa B subunit 1): cellular pActivity 5.1
- NFKB2 (nuclear factor kappa B subunit 2): cellular pActivity 5.1

Compound: Flavokawain C
